ETV2::DRGX
Homo sapiens, Harmonizome dataset JASPAR Predicted Human Transcription Factor Targets 2025

Link: https://jaspar.elixir.no/matrix/MA1940.2
Set type: transcription factor
Association: target gene-transcription factor associations predicted using known transcription factor binding site motifs
Measurement: association by computational motif search

Genes (1404):
H4C15 LCLAT1 RGPD3 SMC3 KRTAP5-11 H3C7 ZNF620 ZNF619 CRLF2 RFTN2 LRRC66 NT5C1B-RDH14 ATG12 DLC1 AREG SLC38A1 OR5D18 PCDHB11 OR11H7 OR5W2 OR13C9 AP3S1 GPSM2 MSR1 H2BC4
DCAF8L2 FEZF2 DPH6 DEUP1 FN1 PCDHB16 CABYR LRRC37A3 TDO2 KRTAP20-2 NXT2 FMO4 SPATA13 PLA2G4A ADCYAP1 PCDHA4 OR10J5 ZCRB1 CAMSAP2 PGAP1 EYS FPGT-TNNI3K HTR3E SOCS4 OR8H3
DMTF1 TNFAIP6 RNLS WDR76 MFAP1 SF3B5 TBC1D22A ALX1 NUDT21 SNRPA1 SINHCAF TRAPPC3L KRTAP22-2 IL17F OR10A7 NELL2 NOL6 PRR20E AKR1C1 SEMA3A TERB2 OPN3 OGFOD1 SCUBE2 SNX15
BLTP1 CLEC12A ZBTB5 SMIM18 OR51I2 DCTN3 CALD1 TAX1BP1 YY2 GULP1 IL19 CRISPLD2 OR4A16 ARHGEF9 MTMR9 SSX3 OR2L5 TAS2R43 CCL20 MTG1 YJEFN3 OR4F17 OR2B3 NT5DC1 RAB9B
MOGAT2 TMEM178A BPNT1 SMARCAD1 LRRC70 PGM1 KLHL20 PCDHGA9 POLR1E SLF1 CHCHD5 OR2L3 USP21 GOSR1 EXD2 FAM43A HLA-DQB2 DDX53 ZFYVE27 PLCB1 OR10G4 AGAP9 KRTAP13-3 CD163L1 DDX60L
OR13G1 CR2 OR5T3 ANO5 CLEC3A NSG1 ANKDD1B OR2B6 OR52B4 KRTAP9-4 PCDHB12 TECTB FRG2C BRIX1 BAAT CCM2 HJV BRIP1 PCDHA7 MYC CYLD MICAL1 PTP4A1 ARFIP1 ADAT2
LIPK EFCAB5 UGT2B28 SVOPL OR10AD1 METTL14 ZNF213 ZIM3 OR1L1 GNA12 GATA6 GLIPR1L1 NLRP4 STEEP1 DYNLRB2 KDM4D CWC15 NUDCD2 PCDHA3 AKAP17A TRIM49D2 ZNF175 OPRPN SRFBP1 UFL1
OR4F15 CFI PBLD MYH1 OMA1 DNAAF3 C4BPA SRBD1 PMF1-BGLAP GLYAT RBM14-RBM4 NUBP2 NEDD9 OR10G8 H2AB2 KERA SMIM26 TIA1 NPHP1 ACSS3 FAM153A ZDHHC2 MRPL13 CYP7B1 SYNGAP1
ZNF462 OR4N4 OR4N4C OR4C15 SPINT4 VXN LIPM RPLP0 SLC34A2 OR2G6 KIT MRPL54 ZMYM4 MYH8 PCDHA10 KLHL8 WDR82 ASB15 UTS2 LRRC69 GPR63 MMP25 TARBP2 HAPSTR1 YTHDC2
SIRPB1 RBL1 DEFB105B CEP44 FBXO8 OR9H1 PCDHA9 RNF2 BUB1B-PAK6 TAS2R31 AFF3 ALG10B SLAIN2 SNRNP27 ZNF562 ZNF483 ZNF484 TBX5 HOXA6 CD200R1 SULT1C3 NOL11 SLC24A5 CFHR1 PCDHB9
NRDE2 INO80E CRIPTO3 IFNA8 USP17L10 ACOT13 TDP2 BLK FOLR2 OR6M1 DCLRE1B DAZAP2 MED23 ZSCAN12 ZCCHC10 H2AC4 PPIAL4A CLDN23 TRAF1 PLPPR3 SERPINI2 LIF TAS2R30 TAS2R16 LCMT1
VTI1A SCG2 CHORDC1 NME9 GATA4 GFRAL RAD52 OR14J1 IRAK4 PPIAL4E SIRPG PRR23D2 CCDC150 OR51L1 CRIPT SMR3A CXCL13 HSD17B6 GPHB5 OR56A1 OCRL IL36RN DDX18 ZFP14 SLC22A10
NDUFA2 GJE1 LCOR H2AC19 SLC35A3 SPACA3 LECT2 TACR3 PPP2R3C BRINP3 AZIN2 FASLG WSCD1 COPS3 FGF12 FAM177B PLEKHS1 SH3D19 GSKIP ATG2B SPTAN1 SORBS2 PLRG1 HTR5A DDI2
PCED1B ALDH8A1 IDS GLT6D1 CLTC OR10Z1 MRPS18C OR10H2 ABCA6 FAM47B INCENP ITGB3BP BMX STX7 NACA2 CWC22 ODAM THADA SBSPON EPYC TCEAL8 CCDC110 KIAA0825 OR2A25 KRTAP10-7
SLC48A1 ISY1-RAB43 STX4 YAP1 PCDHA8 PJA1 SLC1A4 NHP2 FAM110A OR2L2 ZMAT4 WDR12 CHGA MARVELD2 SOX4 OR4N2 GABRA4 OR4S2 VMA22 CCT6A PSPH PGGT1B OR9Q2 SNX7 OR1J1
CAPNS2 TNRC6B MACROH2A1 DSPP MAB21L2 ERCC5 CCL16 TSBP1 SLC10A2 RGS18 PPIL2 MYH4 CNOT3 CHAD DDX60 CBLN2 HOMER2 CLTA ARNT2 OR4P4 VIPAS39 KRT39 CNOT6 SRPRB NLRP11
MORF4L2 HCN3 IL20RB CEBPZOS P2RY12 RNASE6 CST7 SPACDR CAMK2A NCR3LG1 PHF3 UGT2B10 PEX3 DPP10 CPO MYH15 TPBG SP8 RBM33-DT RPS20 RNF185 KHNYN ACO1 ABCB1 HTR3B
ADRA1B SCN1A TRIP12 ZNF541 PCDHB15 PCDHGC4 SLC25A35 NUBPL TRPC6 CWH43 CCDC28A RRAD SPATA9 ACSL4 PCDHB14 GJA10 SURF1 SURF2 EPN1 OLIG2 RLBP1 NBPF4 MYH2 CSRNP3 ATXN2L
USP53 VTA1 RCOR3 AK4 MTTP SNX5 GREB1L NOP14 GRK4 LIMCH1 SF3B3 RPL27A TRIM66 CCT8 HOOK3 GUCY2F ACAD10 C6orf89 RORA MCTS2 TVP23B FAM110B DUT KRTAP9-8 PIK3C3
ZNF229 MALSU1 TAS2R50 OR2A14 GARIN4 ITM2B OR1S2 CFH RPS6 CSNK2A2IP FOXR1 TSKU CDCA3 TUT1 CLDN20 HHIPL2 OR4A5 HMMR OR2M7 FRS2 MTBP H2BC5 RIMBP2 SLC5A10 PSKH2
SERPINA3 CFAP161 LAMTOR3 GREM1 SASH3 TMEM186 CPB1 MPL SLC6A1 ESD GNAL GPRC6A TRIM64 TRIB2 LRRCC1 TRAIP OR52I1 SERTM2 POC5 IP6K1 SUPT4H1 SOX30 CNPY2 SCN8A PDE8B
LIX1L TMF1 PCDHGA7 SAMSN1 ZNF728 CYB5R1 HLA-DRB1 H2AB1 KRT31 F2RL2 FBXO16 LMO1 PARP4 MAST2 DESI2 ZNG1A SHOC2 CRLS1 AGPAT4 FPGS CYP4V2 NUDCD1 ENY2 KRTAP25-1 KRTAP10-11
GABRA1 SEMA6D GALNT3 PIGT KCNG4 CHAF1A PLAAT2 COMMD4 COL5A2 TAC3 FCRL4 UBE2D1 SLITRK3 TAS2R40 GLMN OR8B3 KDM3B MRPL48 CDH13 ZNF596 CNTD1 COA3 OAZ1 KLF18 OR8U3
ROBO4 XAGE1A CNOT1 DEFB109B FABP2 NUDT17 STAM2 TPD52L3 LIPT2-AS1 RABL2A DNA2 ZNF22 KRTAP4-3 FAM9B CD70 CRYBB3 PPIC SPAG11B EPHA5 ALPK3 HNF4G FAM3C WBP1L MED27 B9D1
OR4F3 TLNRD1 SLFN12L HLA-DOA SNX10 CTNNA3 COL1A2 ZNF202 KRTAP4-9 FAM25G SLC13A3 POLR2G PTPN4 PIWIL2 FBXO25 DCAF7 VPS36 SERPINA2 ZEB1 MAPKAPK2 ABCC1 TRAPPC2L ITPKB GKAP1 SF3B1
SSU72L3 SSU72L5 HTN3 ADORA2A GFRA1 ZNF225 PTRH2 ACKR4 OR10H3 STOML2 GSTA5 SRI AHR TCP1 ROPN1L GARIN1B EIF3D OR12D2 UBXN4 SOX6 CST9L BOC PEX26 SUPT16H PSD3
OR8J3 SCYGR2 ZRANB2 CELA2B KCNRG MARCHF7 IL1RAPL1 H2BC12 PRIM1 TMEM256 OR8U1 ZNF497 ARL14EPL ZNF354C EHHADH ATXN1L OR8H2 KRT23 CDY1B AMY1A OR7A10 MYOCD NAGLU SULT1C4 ZNF76
SUGP2 ARMC6 IL36R ADAD1 ACTBL2 SLC16A1 ZBTB43 OR5H14 PTER MAGEB6 GNAO1 CXCL10 GAGE12B EMILIN2 HLA-B NTS PARL OR1L6 KCTD4 OR5B21 CPA5 ZSCAN20 AGO1 DTX3L PLG
DCTN6 CASP1 PHEX SDR39U1 KRTAP20-1 ANP32A CAPNS1 CLDN5 SYT9 MTF2 OSBPL10 SPATA6 SLC6A11 KLRK1 YJU2 P2RY1 CD163 ZP2 OR14L1 ERC1 IL5RA SERTAD4 CSNK1A1L FGFR4 ZNF280A
MRPL1 CRYAB TMPRSS11B APPBP2 MMP19 DGKA HINFP LNPEP TRA2A ANTXR1 ASIC2 ASB4 TLR6 KRTAP3-1 TCEAL2 LRRC4C WDHD1 POP5 GLRX5 SLC25A36 CWC27 MAML1 SLC3A2 THRAP3 ZNF615
MSRB3 FAM50A ATXN7L3B TRIQK SPATA18 TAS2R46 ATP6V0A4 CHN1 SERPINB3 IGFBP6 OR6C75 MFN1 ZDHHC6 AMY1C NCOR1 CCNB3 CIMIP2C ZNF160 STBD1 MBD4 SCFD2 ZNG1B CEP95 TIPARP HUS1
DNAJC25 DNAJC25-GNG10 PPP1CB COL28A1 AAMP OR51G2 MAGED4 SLC2A11 LDHD PUS7L PPY CSF1 MTA2 IFNA17 CLRN3 FAM20B ANGPT2 GIN1 FRMD5 TRIM51 CEP15 ZNF672 KCNMB3 SHKBP1 IFNA10
KCNK18 LCE2D ZFP69B ICAM1 LAMP5 OR2AG1 DYRK1A ZNF117 ERV3-1 SLC49A4 KRTAP5-7 APOOL KPRP PLPP6 EMC2 VAPA ENPP3 RAD18 PTPRQ DTX4 TRMT2B SLC10A4 HMGXB3 REELD1 MTNAP1
AFF1 LUC7L2 KRTAP5-10 PRKG1 RABGAP1 ASCL3 TRIM58 CEP192 NAT10 ALKBH1 SLIRP MINDY4B HSD3B1 PARP15 FCRLB EYA3 WDR55 CMC4 CDKN3 PMPCA ENTR1 ZNF521 SYNPR ZNF771 NIPAL1
DDX50 PGC ALDH1A2 RGS1 VCAM1 RBM38 CTU1 TRPC1 RCL1 NXF2B F5 KIF21A UBE2V1 XK SULF1 TRIM24 OAS3 CIP2A OR13C2 UROS LSM6 ISCU KRT222 TNFAIP8 CC2D2A
BPIFB4 CABS1 FUBP3 SCML4 DSG1 MAGEC1 PDE4D PSMD4 APBB2 KLRC2 C1QTNF1 RPL29 TRABD2A SKA1 OR8D4 NUDT13 ESPNL FGF20 ACSL1 RUBCN ADAM21 SYNJ2BP SYNJ2BP-COX16 SLC9A8 POLG2
GJB4 OR4K14 TRIM46 OR11L1 PPT2 TUBAL3 CCL3 TMPRSS7 HDAC2 AURKAIP1 SEPSECS FILIP1 TEX46 MT1F JPH3 FGD6 ZNF750 RFC3 SDK2 SNX2 UBE2Q2 SUCLG1 GNG11 PCNA CDS2
OR5I1 RNF148 KRTAP10-12 IMMP1L MALRD1 DEFB113 SELPLG ZNF451 OR2H2 OR12D3 ERLEC1 NFATC2 PCDHGA11 CCNT2 NAXE EMC7 PGBD4 HROB DNAJC18 FARSB TREM2 SLC39A10 IRAG2 FBXO43 CPE
CBY2 PCDH12 F2RL1 OR52P1 ADAP2 TEFM ASPN TAS2R4 PLA1A NUMA1 FDXACB1 SLC27A2 TGDS EPAS1 GBP5 CEP70 ERBIN KDELR2 BCAS1 CSTPP1 KLHDC2 CRTAM NCEH1 ZNF112 TMEM94
SFTPA2 CCDC190 CYSLTR1 PPIAL4C OR7G3 SSX2 NEO1 CLEC1B CAPN13 OR2W3 PYROXD1 ZCWPW2 DMAC1 DUSP28 ITGA2B RBBP6 IFI27 AOC1 POLR1B TMEM72 BIVM-ERCC5 BIVM POGLUT2 GLCE HELQ
HLA-DMB B3GAT3 PTPRC SELENOF CDY1 OOSP1 FN3KRP ARPC4-TTLL3 TIGD6 SLC18A1 BARD1 DBT ECD LY96 ZKSCAN2 FOXR2 H3-3A WNT5B RND1 OR5M1 PRRG4 SGPP2 IGSF6 LYN SHBG
LNP1 TOMM70 MED28 SLC10A1 USP45 ZNF461 OR5K4 HSD17B13 P2RX3 MARCHF4 CPAMD8 PP2D1 KRTAP4-4 NFE2L1 UBE2E3 COX15 CSNK2A3 TRMT1L IVNS1ABP CRYGD MRLN RNPS1 SPATA7 STT3A DENND4C
RINL ESM1 OR4K5 NTNG2 LINC02893 TPK1 CD1C BCAT1 ARK2N EYA4 MITF ARG2 HMGB3 OR2J3 CLN5 ABCA9 SPMIP7 GSTT2B CASQ2 MYO1A TMPRSS2 LGALS12 GRID2 ECRG4 CFHR2
H2AC11 KRTAP4-2 SSU72L1 SSU72L4 TCAIM RNF169 DSG4 SLC25A21 CD86 MINDY4 ACOXL NF1 SPCS3 PSMD8 LUZP2 ZNF830 AKR1C4 RBBP5 OR8B12 DRAM2 MIXL1 CHRM5 TRAM1L1 CLHC1 HEY1
GPC2 STAG3 S100A4 S100A3 HEPH HYLS1 OSBP DCAF17 ZNF317 TMEM140 GTSF1 SMOC1 ANKH ZMYM6 CENPF ARMCX3 SUPT7L PCDHB6 ATP2A2 HOXB4 DEFB119 ARMCX5 SDCBP HCCS DYNC1I2
RIOK3 GJA5 CASP14 MAVS TNFAIP1 IFT20 MIDEAS RALGPS2 CHEK2 CDC42EP3 FURIN ST3GAL5 SALL4 POLN FAM81B HAUS3 BAZ1B DNM3 RPL22L1 ZNF235 ETV4 LRRK2 PARP1 SNX14 HDGFL1
LMO2 PRKAB1 ERBB2 ATF6 OR5K3 USP46 AHSA1 FGF7 ETNK1 SNW1 HSD17B11 OARD1 LZIC NMNAT1 COL4A2 ZNF599 PFDN6 BDH2 TIPRL GPR68 UBQLNL SLCO1B3 NME4 BTG2 MKRN2
EDNRA STYK1 EPCAM CARNMT1 TXN2 ZBTB22 FCSK MYRFL PROM2 GLYATL3 FAT4 GTF2H2 ZBED5 EPS8 HNMT TTR MYO6 ERGIC3 ZMYND15 OR13D1 ELMOD1 PLEKHG1 STEAP2 MAP2K7 PPP2R5B
DCTN2 OR10S1 RNASE7 PPIF UBP1 EFCAB6 PROCA1 CCDC152 FOXA2 MKRN3 OGG1 ZNF778 ALCAM MACIR MAN1A2 OSBPL1A SLC25A43 REP15 CCT3 MTX3 THBS4 NALF1 RPL38 ZNG1C KRTAP3-3
UTP4 IL3RA MS4A6E G2E3 LIN7C PMAIP1 RAMAC CLEC2A PIK3CG LILRB4 RAG1 DNM2 OR51V1 OR9G9 GOLGA2 STRIT1 SPACA5B KRTAP4-5 CTSZ TRIM16 CCT7 PRADC1 TMEM252 BNIP2 BLTP2
GAR1 DPM1 MOCS3 SOAT2 FASTKD5 FOXRED1 SRPRA FOXK1 SMAD1 SLC7A6OS PRMT7 EXOC1 PAFAH1B2 SPICP3 IQSEC1 POF1B KSR2 CACNG1 SPINK5 HLF MS4A4E ZNF518A REPIN1 CAMK4 KRTAP19-5
VPS25 NOS1AP IFTAP CNPY1 SUCO NDUFB7 HOXC5 TOMM20 INTS6 ABCA5 SNCG MIER3 CCDC82 LIN28B INTS3 PDPN KDM6A OR1L3 CCDC91 POSTN CNTN2 REG1A GNAT2 SLC25A17 RCVRN
MFSD1 TMEM220 COQ3 CENPU TFB1M CYGB PPP1R36 ACTR1B ANKRD28 PROCR UNC45B GPR34 IGSF21 TRIM22 PDE12 KRTAP21-1 ZFP30 PPP1R35 TTC21A DECR2 PMEPA1 ODF4 SECISBP2L LARP7 CPXCR1
SLITRK4 SUPT6H OR1A1 LRP12 OR4D6 LMBR1 UGT1A5 SLC7A11 OR5P3 GSK3B RPL30 MEAF6 ATP6V1G2 SYNPO2L PREX1 ADAM23 POLR3D FAM216B TRPS1 KCTD1 NR1D1 CYP4Z1 SLC9A4 GPA33 PRAMEF12
HIKESHI MOCS2 MYPN IL37 ALOX15 FAM135A NNT OR5AU1 PNLIPRP3 CLEC4A BLM JMY DMGDH TAS2R10 PLAC9 CHPT1 SBNO1 SPATC1 GLT1D1 CFAP97D1 H1-4 SCAMP1 ZNHIT1 SHROOM3 RAB41
WFDC11 MYH11 PELI2 SH3RF2 GRXCR2 SF3B4 CMC2 EBF4 YME1L1 ITFG2 FBXO6 ARHGAP24 OR5B3 DLX1 HAUS1 ATP5F1A MROH2B NUDC GPATCH3 ADAMTSL1 UBLCP1 CD33 CSNK1G2 KRT78 GET1
OSGEPL1 S100A5 TIMM10 BPNT2
